GO term: axonal growth cone
Species: Bos taurus
Database: Gene Ontology annotations
Description: The migrating motile tip of a growing nerve cell axon.
Identifier: GO:0044295
Synonyms: axon growth cone
Parent terms: is a growth cone
Aspect: cellular component
Evidence codes: IBA biological aspect of ancestor; IEA electronic annotation; ISS sequence or structural similarity

Genes annotated directly (5):
- SHTN1 (shootin 1): is active in, IBA | located in, IEA
- SCN11A (sodium voltage-gated channel alpha subunit 11): is active in, IEA
- GPM6A (glycoprotein M6A): is active in, IBA | located in, ISS
- COBL (cordon-bleu WH2 repeat protein): is active in, IBA | located in, IEA
- FKBP4 (FKBP prolyl isomerase 4): located in, ISS

Genes annotated directly: located in, IEA (5):
- FLRT3 (fibronectin leucine rich transmembrane protein 3)
- KIF21A (kinesin family member 21A)
- KIF5C (kinesin family member 5C)
- MYO9A (myosin IXA)
- TAOK2 (TAO kinase 2)
